GO term: positive regulation of neutrophil extravasation
Species: Homo sapiens
Database: Gene Ontology annotations
Description: Any process that activates or increases the frequency, rate or extent of neutrophil extravasation.
Identifier: GO:2000391
Parent terms: is a positive regulation of cellular extravasation; is a positive regulation of neutrophil migration; is a regulation of neutrophil extravasation
Regulates: positively regulates neutrophil extravasation
Aspect: biological process
Evidence codes: IBA biological aspect of ancestor; IDA direct assay; IEA electronic annotation; ISS sequence or structural similarity

Genes annotated directly (5):
- ADAM8 (ADAM metallopeptidase domain 8): involved in, IDA PMID:17548643
- CD99 (CD99 molecule (Xg blood group)): involved in, IBA
- MDK (midkine): involved in, ISS; IEA
- RIPOR2 (RHO family interacting cell polarization regulator 2): involved in, ISS
- XG (Xg glycoprotein (Xg blood group)): involved in, IBA
